Organism: Homo sapiens
Source: miEAA, GO Annotations indirect mature

microRNAs (263):
hsa-miR-144-3p, hsa-miR-1297, hsa-miR-4793-3p, hsa-miR-921, hsa-miR-767-5p, hsa-miR-4434, hsa-miR-2681-3p, hsa-miR-7703, hsa-miR-4484, hsa-miR-4511, hsa-miR-3944-5p, hsa-miR-4448, hsa-miR-4694-3p, hsa-miR-33a-5p, hsa-miR-92b-3p, hsa-miR-361-5p, hsa-miR-8070, hsa-miR-6768-3p, hsa-miR-518e-5p, hsa-miR-211-5p, hsa-miR-7107-5p, hsa-miR-4668-5p, hsa-miR-143-5p, hsa-miR-18a-5p, hsa-miR-4482-5p,
hsa-miR-548as-3p, hsa-miR-7705, hsa-miR-4504, hsa-miR-761, hsa-miR-4531, hsa-miR-6728-3p, hsa-miR-3160-3p, hsa-miR-30d-5p, hsa-miR-542-3p, hsa-miR-651-3p, hsa-miR-4267, hsa-miR-7-5p, hsa-miR-661, hsa-miR-615-3p, hsa-miR-1234-3p, hsa-miR-26a-5p, hsa-miR-548aa, hsa-miR-30c-5p, hsa-miR-4287, hsa-miR-643, hsa-miR-6830-5p, hsa-miR-526b-5p, hsa-miR-5689, hsa-miR-548az-3p, hsa-miR-224-5p,
hsa-miR-340-5p, hsa-miR-523-5p, hsa-miR-5694, hsa-miR-618, hsa-miR-558, hsa-miR-548ah-5p, hsa-miR-3191-3p, hsa-miR-526a-5p, hsa-miR-138-2-3p, hsa-let-7g-3p, hsa-miR-26b-5p, hsa-miR-296-3p, hsa-miR-493-5p, hsa-miR-30a-5p, hsa-miR-181c-5p, hsa-miR-6878-5p, hsa-miR-548f-3p, hsa-miR-508-5p, hsa-miR-657, hsa-miR-6508-5p, hsa-miR-6800-3p, hsa-miR-139-5p, hsa-miR-4777-5p, hsa-miR-155-5p, hsa-miR-4722-3p,
hsa-miR-3115, hsa-miR-203b-3p, hsa-miR-3941, hsa-miR-5590-3p, hsa-miR-142-5p, hsa-miR-6124, hsa-miR-5189-3p, hsa-miR-4763-5p, hsa-miR-1-3p, hsa-miR-522-5p, hsa-miR-545-5p, hsa-miR-520c-5p, hsa-miR-98-5p, hsa-miR-218-5p, hsa-miR-548an, hsa-miR-1303, hsa-let-7c-5p, hsa-miR-6829-3p, hsa-miR-107, hsa-miR-6890-5p, hsa-miR-3609, hsa-miR-181a-5p, hsa-miR-5193, hsa-miR-3942-5p, hsa-miR-6742-3p,
hsa-miR-6507-3p, hsa-miR-30e-5p, hsa-miR-935, hsa-miR-5011-5p, hsa-miR-193b-3p, hsa-miR-3171, hsa-miR-1277-5p, hsa-miR-4735-3p, hsa-miR-6760-5p, hsa-miR-7113-3p, hsa-miR-6832-3p, hsa-miR-3144-5p, hsa-miR-548v, hsa-miR-6887-3p, hsa-miR-3130-5p, hsa-miR-548a-3p, hsa-miR-181d-5p, hsa-miR-362-3p, hsa-miR-7515, hsa-miR-606, hsa-miR-1262, hsa-let-7c-3p, hsa-miR-4271, hsa-miR-4701-3p, hsa-miR-760,
hsa-miR-6838-5p, hsa-miR-4465, hsa-miR-6736-5p, hsa-miR-766-3p, hsa-miR-3907, hsa-miR-6849-3p, hsa-miR-6776-5p, hsa-miR-5582-3p, hsa-miR-6783-5p, hsa-miR-8060, hsa-miR-6727-3p, hsa-miR-424-5p, hsa-miR-374a-5p, hsa-miR-6838-3p, hsa-miR-548ar-3p, hsa-miR-103a-3p, hsa-miR-448, hsa-miR-5697, hsa-miR-6720-5p, hsa-miR-3194-3p, hsa-miR-466, hsa-miR-518f-5p, hsa-miR-548e-3p, hsa-miR-4252, hsa-miR-497-5p,
hsa-miR-214-3p, hsa-miR-4723-3p, hsa-miR-3675-5p, hsa-miR-7111-3p, hsa-miR-30b-5p, hsa-miR-548e-5p, hsa-miR-1324, hsa-miR-3174, hsa-miR-423-3p, hsa-miR-877-3p, hsa-miR-186-5p, hsa-miR-4747-5p, hsa-miR-6769b-3p, hsa-miR-6828-3p, hsa-miR-92a-3p, hsa-miR-4680-5p, hsa-miR-15a-5p, hsa-miR-4487, hsa-miR-6867-3p, hsa-miR-383-5p, hsa-miR-7158-3p, hsa-miR-4789-5p, hsa-miR-548ay-3p, hsa-miR-4679, hsa-miR-3183,
hsa-miR-6512-3p, hsa-miR-8067, hsa-let-7a-2-3p, hsa-miR-9-5p, hsa-miR-6791-3p, hsa-miR-3613-3p, hsa-miR-548at-3p, hsa-miR-518d-5p, hsa-miR-101-3p, hsa-miR-16-5p, hsa-miR-4789-3p, hsa-miR-15b-5p, hsa-miR-3619-5p, hsa-miR-4760-3p, hsa-miR-24-3p, hsa-miR-500a-3p, hsa-miR-6893-5p, hsa-miR-548k, hsa-miR-6083, hsa-miR-19b-3p, hsa-miR-32-5p, hsa-miR-548av-5p, hsa-miR-8054, hsa-miR-99b-5p, hsa-miR-3667-5p,
hsa-miR-596, hsa-miR-3202, hsa-miR-4635, hsa-miR-181b-5p, hsa-miR-363-3p, hsa-miR-190a-3p, hsa-miR-151a-5p, hsa-miR-6828-5p, hsa-let-7a-5p, hsa-miR-25-3p, hsa-miR-10b-5p, hsa-miR-2277-3p, hsa-miR-4764-3p, hsa-miR-410-3p, hsa-miR-367-3p, hsa-miR-4703-5p, hsa-miR-5584-5p, hsa-miR-6808-5p, hsa-miR-4643, hsa-miR-6780b-5p, hsa-miR-548t-3p, hsa-miR-4685-3p, hsa-miR-4652-5p, hsa-miR-5196-5p, hsa-miR-431-5p,
hsa-miR-940, hsa-miR-561-5p, hsa-miR-5579-5p, hsa-miR-603, hsa-miR-195-5p, hsa-miR-93-5p, hsa-miR-4482-3p, hsa-miR-4725-3p, hsa-miR-3133, hsa-miR-580-3p, hsa-miR-519a-5p, hsa-miR-96-3p, hsa-miR-491-5p, hsa-miR-3934-3p, hsa-miR-329-3p, hsa-miR-519c-5p, hsa-miR-519b-5p, hsa-miR-18b-5p, hsa-miR-374b-5p, hsa-miR-99a-5p, hsa-miR-6792-5p, hsa-miR-3714, hsa-miR-4262, hsa-miR-8064, hsa-miR-19a-3p,
hsa-miR-6512-5p, hsa-miR-21-5p, hsa-miR-767-3p, hsa-miR-8485, hsa-miR-100-5p, hsa-miR-548ap-3p, hsa-miR-548at-5p, hsa-miR-204-5p, hsa-miR-6810-5p, hsa-miR-1252-5p, hsa-miR-4516, hsa-miR-4469, hsa-miR-5703

microRNA set: DNA-templated transcription initiation (GO:0006352)
